# extracellular matrix of synaptic cleft (GO:0098965)

Organism: Mus musculus
Source: miEAA, GO Annotations indirect mature

microRNAs (1):
- mmu-miR-758-3p
